# mRNA transcription

Organism: Homo sapiens
Source: Harmonizome dataset GO Biological Process Annotations 2025
Set type: biological process
Association: gene-biological process associations from curated gene annotations
Measurement: association by literature curation

The cellular synthesis of messenger RNA (mRNA) from a DNA template. (Gene Ontology, GO_0009299)

Genes (44):
RXRA, S100A10, PPARG, FOXE3, TBP, C5AR1, ANXA2, NCBP1, NCOA1, NCBP2, NR1H3, TAF11, NR1H2, TFCP2, CREB1, TAF9, DDX5, HIPK3, TAF7, EREG, TAF3, IRF3, VDR, MBD4, TAF4,
ZBTB1, THRB, TP53, TAF12, TAF6, HLTF, THRA, RARA, TAF8, TAF5, TAF4B, NCOA2, TAF10, TAF1, RXRB, TAF13, NCBP3, TAF2, ATF4

Link: http://amigo.geneontology.org/amigo/term/GO:0009299
